ZNRF2 (Homo sapiens): relations recorded in MSigDB transcription factor motif sets

ZNRF2 has its expression controlled by ETS2; FOXO4; GATA2; GTF3A; MAX; MYC; NR3C1; PITX2; SMAD4; STAT6; TFAP2A; TFAP2C.